Downregulated in mesenchymal TNBC (n=14) relative to non-mesenchymal (n=29) from the dataset GSE86946
Homo sapiens, Enrichr library Enrichr Users Contributed Lists 2020

Study: GSE86946
Set type: gene lists contributed by users
Resource: https://maayanlab.cloud/Enrichr

Genes (112):
- ACSL5 (acyl-CoA synthetase long chain family member 5)
- ALDH2 (aldehyde dehydrogenase 2 family member)
- APOL6 (apolipoprotein L6)
- ARHGAP15 (Rho GTPase activating protein 15)
- ARHGDIB (Rho GDP dissociation inhibitor beta)
- ARPC1B (actin related protein 2/3 complex subunit 1B)
- ARPC3 (actin related protein 2/3 complex subunit 3)
- BST2 (bone marrow stromal cell antigen 2)
- C1QB (complement C1q B chain)
- C1QC (complement C1q C chain)
- CCL5 (C-C motif chemokine ligand 5)
- CD52 (CD52 molecule)
- CD53 (CD53 molecule)
- CD68 (CD68 molecule)
- CD74 (CD74 molecule)
- CD84 (CD84 molecule)
- CST7 (cystatin F)
- CTSS (cathepsin S)
- CTSZ (cathepsin Z)
- CYBB (cytochrome b-245 beta chain)
- DENND2D (DENN domain containing 2D)
- EFHD2 (EF-hand domain family member D2)
- FCER1G (Fc epsilon receptor Ig)
- FPR2 (formyl peptide receptor 2)
- FPR3 (formyl peptide receptor 3)
- FUCA1 (alpha-L-fucosidase 1)
- FYB1 (FYN binding protein 1)
- GALM (galactose mutarotase)
- GIMAP4 (GTPase, IMAP family member 4)
- GM2A (ganglioside GM2 activator)
- GYPC (glycophorin C (Gerbich blood group))
- HLA-DMA (major histocompatibility complex, class II, DM alpha)
- HLA-DMB (major histocompatibility complex, class II, DM beta)
- HLA-DQA1 (major histocompatibility complex, class II, DQ alpha 1)
- HLA-DQA2 (major histocompatibility complex, class II, DQ alpha 2)
- HLA-DQB1 (major histocompatibility complex, class II, DQ beta 1)
- HLA-DQB2 (major histocompatibility complex, class II, DQ beta 2)
- HLA-DRA (major histocompatibility complex, class II, DR alpha)
- HLA-DRB1 (major histocompatibility complex, class II, DR beta 1)
- HLA-DRB3 (major histocompatibility complex, class II, DR beta 3)
- HLA-DRB4 (major histocompatibility complex, class II, DR beta 4)
- HLA-DRB5 (major histocompatibility complex, class II, DR beta 5)
- IFI30 (IFI30 lysosomal thiol reductase)
- IGHV3-13 (immunoglobulin heavy variable 3-13)
- IGHV3-20 (immunoglobulin heavy variable 3-20)
- IGHV3-21 (immunoglobulin heavy variable 3-21)
- IGHV3-23 (immunoglobulin heavy variable 3-23)
- IGHV3-30 (immunoglobulin heavy variable 3-30)
- IGHV3-30-3 (immunoglobulin heavy variable 3-30-3)
- IGHV3-30-5 (immunoglobulin heavy variable 3-30-5)
- IGHV3-33 (immunoglobulin heavy variable 3-33)
- IGHV3-43 (immunoglobulin heavy variable 3-43)
- IGHV3-53 (immunoglobulin heavy variable 3-53)
- IGHV3-64 (immunoglobulin heavy variable 3-64)
- IGHV3-64D (immunoglobulin heavy variable 3-64D)
- IGHV3-66 (immunoglobulin heavy variable 3-66)
- IGHV3-74 (immunoglobulin heavy variable 3-74)
- IGHV3-9 (immunoglobulin heavy variable 3-9)
- IGHV3OR16-10 (immunoglobulin heavy variable 3/OR16-10 (non-functional))
- IGHV3OR16-8 (immunoglobulin heavy variable 3/OR16-8 (non-functional))
- IGKC (immunoglobulin kappa constant)
- IGKV2-24 (immunoglobulin kappa variable 2-24)
- IGKV2-30 (immunoglobulin kappa variable 2-30)
- IGKV2D-24 (immunoglobulin kappa variable 2D-24 (non-functional))
- IGKV2D-30 (immunoglobulin kappa variable 2D-30)
- IGKV3-11 (immunoglobulin kappa variable 3-11)
- IGKV3-15 (immunoglobulin kappa variable 3-15)
- IGKV3-20 (immunoglobulin kappa variable 3-20)
- IGKV3-7 (immunoglobulin kappa variable 3-7 (non-functional))
- IGKV3D-11 (immunoglobulin kappa variable 3D-11)
- IGKV3D-15 (immunoglobulin kappa variable 3D-15)
- IGKV3D-20 (immunoglobulin kappa variable 3D-20)
- IGKV3D-7 (immunoglobulin kappa variable 3D-7)
- IGKV3OR2-268 (immunoglobulin kappa variable 3/OR2-268 (non-functional))
- IGSF6 (immunoglobulin superfamily member 6)
- IL15RA (interleukin 15 receptor subunit alpha)
- IL2RG (interleukin 2 receptor subunit gamma)
- IRF1 (interferon regulatory factor 1)
- LAIR1 (leukocyte associated immunoglobulin like receptor 1)
- LAIR2 (leukocyte associated immunoglobulin like receptor 2)
- LAPTM5 (lysosomal protein transmembrane 5)
- LCP2 (lymphocyte cytosolic protein 2)
- LYZ (lysozyme)
- MAX (MYC associated transcriptional regulator X)
- MPEG1 (macrophage expressed 1)
- MS4A6A (membrane spanning 4-domains A6A)
- MS4A6E (membrane spanning 4-domains A6E)
- NAAA (N-acylethanolamine acid amidase)
- NCKAP1L (NCK associated protein 1 like)
- PIK3CG (phosphatidylinositol-4,5-bisphosphate 3-kinase catalytic subunit gamma)
- PLEK (pleckstrin)
- PRR13 (proline rich 13)
- PSME2 (proteasome activator subunit 2)
- PTGER4 (prostaglandin E receptor 4)
- PTPN1 (protein tyrosine phosphatase non-receptor type 1)
- PTPRC (protein tyrosine phosphatase receptor type C)
- RXRA (retinoid X receptor alpha)
- SAMD9L (sterile alpha motif domain containing 9 like)
- SAMHD1 (SAM and HD domain containing deoxynucleoside triphosphate triphosphohydrolase 1)
- SAMSN1 (SAM domain, SH3 domain and nuclear localization signals 1)
- SH3BGRL3 (SH3 domain binding glutamate rich protein like 3)
- SLC15A3 (solute carrier family 15 member 3)
- SMAP2 (small ArfGAP2)
- SQOR (sulfide quinone oxidoreductase)
- SRGN (serglycin)
- STAT1 (signal transducer and activator of transcription 1)
- TPP1 (tripeptidyl peptidase 1)
- TYROBP (transmembrane immune signaling adaptor TYROBP)
- UBE2L6 (ubiquitin conjugating enzyme E2 L6)
- UCP2 (uncoupling protein 2)
- UNC93B1 (unc-93B1 regulator of TLR signaling)
- VOPP1 (VOPP1 WW domain binding protein)
